Compounds and their targets, Probes & Drugs
Organism: Homo sapiens

M012: TSHR (biochemical pActivity 4.4)
Benzyl ether: TSHR (biochemical pActivity 4.4)
PD231088: TSHR (biochemical pActivity 4.4)
PD231511: TSHR (biochemical pActivity 4.4)
Dimethyl glutarate: TSHR (biochemical pActivity 4.4)
PROCYMIDONE: TSHR (biochemical pActivity 4.4)
Ethanolamine: TSHR (biochemical pActivity 4.4); ALDH1A1 (biochemical pActivity 4.4)
PD229345: TSHR (biochemical pActivity 4.4); ALDH1A1 (biochemical pActivity 4.4)
PD074403: TSHR (biochemical pActivity 4.4); ALDH1A1 (biochemical pActivity 4.4); CYP3A4 (biochemical pActivity 4.6)
BENOMYL: TSHR (biochemical pActivity 4.4); ALDH1A1 (biochemical pActivity 4.45)
PD216852: TSHR (biochemical pActivity 4.4); ALDH1A1 (biochemical pActivity 4.5)
WAY-601963: TSHR (biochemical pActivity 4.4); ALDH1A1 (biochemical pActivity 4.7)
WAY-385501: TSHR (biochemical pActivity 4.4); ALDH1A1 (biochemical pActivity 4.7); NLRP3 (biochemical pActivity 6.22)
WAY-233127: TSHR (biochemical pActivity 4.4); ALDH1A1 (biochemical pActivity 4.85)
WAY-311095: TSHR (biochemical pActivity 4.4); AMPC (biochemical pActivity 4.7)
PD227049: TSHR (biochemical pActivity 4.4); AMPC (biochemical pActivity 5.0)
WAY-347197: TSHR (biochemical pActivity 4.4); AMPC (biochemical pActivity 6.15)
Dipentyl phthalate: TSHR (biochemical pActivity 4.4); CYP3A4 (biochemical pActivity 4.9); TP53 (biochemical pActivity 8.1)
PD229427: TSHR (biochemical pActivity 4.4); CYP3A4 (biochemical pActivity 6.2); CYP2C19 (biochemical pActivity 6.55)
WAY-301697: TSHR (biochemical pActivity 4.4); FTL (biochemical pActivity 4.45); ALDH1A1 (biochemical pActivity 4.55)
PD232571: TSHR (biochemical pActivity 4.4); HTT (biochemical pActivity 7.05); KDM4E (biochemical pActivity 4.4)
MYRCENE: TSHR (biochemical pActivity 4.4); LEF (biochemical pActivity 4.5)
PD231537: TSHR (biochemical pActivity 4.4); LMNA (biochemical pActivity 5.1); RORC (biochemical pActivity 4.45)
PD233633: TSHR (biochemical pActivity 4.4); LMNA (biochemical pActivity 7.2); AMPC (biochemical pActivity 6.2)
PD243487: TSHR (biochemical pActivity 4.4); PIK3CA (biochemical pActivity 4.7); CYP3A4 (biochemical pActivity 4.8)
LENACIL: TSHR (biochemical pActivity 4.4); PSBA (biochemical pActivity 7.1)
WAY-300697: TSHR (biochemical pActivity 4.4); RORC (biochemical pActivity 4.95); LMNA (biochemical pActivity 4.75)
p-Chlorobenzoic acid: TSHR (biochemical pActivity 4.4); RORC (biochemical pActivity 8.3); ALOX15 (biochemical pActivity 4.4)
WAY-330598: TSHR (biochemical pActivity 4.4); SMN1 (biochemical pActivity 6.1); PKM (biochemical pActivity 4.5)
α-Thujone: TSHR (biochemical pActivity 4.4); TAS2R14 (agonist; biochemical pActivity 4.82)
WAY-347085: TSHR (biochemical pActivity 4.4); TGR (biochemical pActivity 5.35)
PD062732: TSHR (biochemical pActivity 4.5)
WAY-634321: TSHR (biochemical pActivity 4.5)
WAY-625096: TSHR (biochemical pActivity 4.5)
WAY-351847: TSHR (biochemical pActivity 4.5)
CHLOROACETIC ACID: TSHR (biochemical pActivity 4.5)
PD229636: TSHR (biochemical pActivity 4.5)
PD246668: TSHR (biochemical pActivity 4.5)
WAY-329838: TSHR (biochemical pActivity 4.5); AMPC (biochemical pActivity 4.8); LMNA (biochemical pActivity 4.45)
WAY-626196: TSHR (biochemical pActivity 4.5); AMPC (biochemical pActivity 6.15); ALDH1A1 (biochemical pActivity 5.35)
